microRNA set: lipoate biosynthetic process (GO:0009107)
Species: Homo sapiens
Database: miEAA, GO Annotations indirect mature

microRNAs (54):
hsa-miR-520a-3p, hsa-miR-4284, hsa-miR-4731-5p, hsa-miR-372-3p, hsa-miR-106b-5p, hsa-miR-6840-3p, hsa-miR-302c-3p, hsa-miR-6744-3p, hsa-miR-373-3p, hsa-miR-24-3p, hsa-miR-106a-5p, hsa-miR-4757-5p, hsa-miR-526b-3p, hsa-miR-4726-3p, hsa-miR-302d-3p, hsa-miR-548ah-5p, hsa-miR-519d-3p, hsa-miR-26b-5p, hsa-miR-512-3p, hsa-miR-6878-3p, hsa-miR-378a-5p, hsa-miR-6829-3p, hsa-miR-5589-5p, hsa-miR-6506-5p, hsa-miR-3609,
hsa-miR-20a-5p, hsa-miR-20b-5p, hsa-miR-125a-3p, hsa-miR-6790-3p, hsa-miR-1915-3p, hsa-miR-764, hsa-miR-302e, hsa-miR-6890-3p, hsa-miR-6887-3p, hsa-miR-8057, hsa-miR-4772-3p, hsa-miR-212-5p, hsa-miR-520b-3p, hsa-miR-520c-3p, hsa-miR-6791-3p, hsa-miR-1304-3p, hsa-miR-6764-5p, hsa-miR-302b-3p, hsa-miR-619-5p, hsa-miR-5009-3p, hsa-miR-93-5p, hsa-miR-6821-3p, hsa-miR-4796-3p, hsa-miR-302a-3p, hsa-miR-3934-5p,
hsa-miR-640, hsa-miR-520e-3p, hsa-miR-17-5p, hsa-miR-520d-3p
